# metal ion homeostasis (GO:0055065)

Organism: Caenorhabditis elegans
Source: WormEnrichr library Coexpression Predicted GO Biological Process 2018
Set type: genes predicted for the term from their co-expression with genes already linked to it

Genes (155):
aat-5, abts-3, AC3.5, ace-2, acy-3, adt-2, aldo-1, alp-1, asb-2, B0303.11, bar-1, bas-1, bcat-1, bli-3, C04E12.4, C14H10.3, C18B2.5, C38H2.2, camt-1, catp-7, ceh-18, cpna-1, cpz-2, csq-1, ctsa-2,
ctsa-3.1, deb-1, dhcr-24, dlk-1, eat-17, eat-6, eelo-2, egl-10, egl-15, egl-19, egl-8, emb-9, eps-8, erm-1, F21D12.3, F56F10.1, famk-1, fbl-1, fozi-1, fshr-1, fut-8, gap-1, gas-1, gbb-1, gcp-2.1,
gcy-12, gcy-28, gly-5, gon-1, gon-2, got-1.2, gpd-2, gta-1, gtl-1, haf-4, haf-9, hda-4, hif-1, him-4, hxk-2, inx-16, itr-1, jph-1, K02F3.2, kcc-1, kcc-2, kin-1, kin-2, kin-29, klf-1,
let-805, lev-11, lfe-2, lgc-50, lin-14, lin-18, madf-9, mans-2, mbl-1, mca-2, mca-3, mgl-2, mlc-1, mlc-2, mrp-1, myo-1, myo-3, myrf-1, ncr-1, nep-2, nhl-1, nhx-2, nhx-8, nkb-1, nkb-3,
pat-12, pat-2, pcp-1, pcp-3, pde-4, pde-6, pdfr-1, pept-1, pept-3, pgp-10, pgp-12, pgp-3, plc-1, pod-2, prdh-1, R07E3.1, rig-6, saeg-1, sdha-1, slo-2, sma-10, sma-5, smp-2, snf-3, soc-2,
spl-1, strt-10, T16G12.1, tat-2, tax-6, tdo-2, tmc-1, tom-1, tpa-1, trak-1, tub-2, twk-8, unc-13, unc-14, unc-22, unc-36, unc-52, unc-54, unc-68, unc-82, unc-9, vab-19, vha-16, vha-20, vha-5,
vha-6, Y16B4A.2, Y32F6A.4, Y47G6A.5, Y70G10A.3
